myoblast fusion
Mus musculus, Gene Ontology annotations

A process in which non-proliferating myoblasts fuse to existing fibers or to myotubes to form new fibers. A myoblast is a mononucleate cell type that, by fusion with other myoblasts, gives rise to the myotubes that eventually develop into skeletal muscle fibers.

Identifier: GO:0007520
Parent terms: is a syncytium formation by cell-cell fusion; part of myotube differentiation
Child terms with annotated genes: myoblast fusion involved in skeletal muscle regeneration (6)
Aspect: biological process
Evidence codes: IBA biological aspect of ancestor; IDA direct assay; IEA electronic annotation; IGI genetic interaction; IMP mutant phenotype; ISA sequence alignment; ISO sequence orthology; ISS sequence or structural similarity

Genes annotated directly (30):
- Adamts15 (ADAM metallopeptidase with thrombospondin type 1 motif 15): involved in, IMP PMID:23233679
- Adamts5 (ADAM metallopeptidase with thrombospondin type 1 motif 5): involved in, IMP PMID:23233679
- Adgrb3 (adhesion G protein-coupled receptor B3): involved in, ISS; IEA; ISO
- Cacna1s (calcium channel, voltage-dependent, L type, alpha 1S subunit): acts upstream of or within, IMP PMID:10949052
- Capn2 (calpain 2): acts upstream of or within, IMP PMID:10949052; IMP PMID:14618389
- Casp1 (caspase 1): involved in, ISO
- Cav3 (caveolin 3): acts upstream of or within, IMP (occurs in skeletal muscle tissue) PMID:14517320
- Cdon (cell adhesion associated, oncogene regulated): acts upstream of or within, IMP PMID:15520228
- Dock1 (dedicator of cytokinesis 1): involved in, IBA
- Dock2 (dedicator of cyto-kinesis 2): involved in, IBA
- Dock5 (dedicator of cytokinesis 5): involved in, IBA
- Dyrk1b (dual-specificity tyrosine phosphorylation regulated kinase 1b): acts upstream of or within, IMP PMID:12902328
- Fer1l5 (fer-1 like family member 5): involved in, IMP PMID:33182221
- Gsk3b (glycogen synthase kinase 3 beta): acts upstream of or within, IDA PMID:15282335; IGI with Tcra-V9 PMID:15282335
- Igfn1 (immunoglobulin-like and fibronectin type III domain containing 1): acts upstream of or within, IMP PMID:28665998
- Ins2 (insulin II): acts upstream of or within, IGI with Gsk3b PMID:15282335; IGI with Wnt1 PMID:15282335
- Itgb1 (integrin beta 1 (fibronectin receptor beta)): involved in, ISS
- Myh9 (myosin, heavy polypeptide 9, non-muscle): acts upstream of or within, IMP PMID:16895968
- Mymk (myomaker, myoblast fusion factor): involved in, IDA PMID:23868259; IDA PMID:28186492; IDA PMID:28386024; IDA PMID:28681861; 4 more
- Mymx (myomixer, myoblast fusion factor): involved in, IMP PMID:28386024; IDA PMID:28569745; IDA PMID:28569755; IDA PMID:30197239; 3 more
- Myod1 (myogenic differentiation 1): acts upstream of or within, IMP PMID:15890200
- Neo1 (neogenin): acts upstream of or within, IMP PMID:15520228
- Nphs1 (nephrosis 1, nephrin): involved in, IMP PMID:19470472
- Ntn3 (netrin 3): acts upstream of or within, ISA PMID:15520228
- Pitx2 (paired-like homeodomain transcription factor 2): acts upstream of or within, IDA PMID:16958127
- Plekho1 (pleckstrin homology domain containing O1): acts upstream of or within, IDA PMID:22553210; IMP PMID:22553210
- Syna (syncytin a): acts upstream of or within, IMP PMID:27589388; ISO PMID:27589388
- Synb (syncytin b): acts upstream of or within, IMP PMID:27589388; IMP (occurs in male organism) PMID:27589388; ISO PMID:27589388
- Tanc1 (tetratricopeptide repeat, ankyrin repeat and coiled-coil containing 1): acts upstream of or within, IMP PMID:22182840
- Wnt1 (WNT family member 1): acts upstream of or within, IDA PMID:15282335; IGI with Ins2 PMID:15282335

Further genes annotated to more specific terms (3):
Cd81 Cd9 Ptgfrn
